Organism: Homo sapiens
Source: ChEA3 tissue library, brain
Content: genes co-expressed with the factor in samples of this tissue

Co-expressed genes (300):
FKBP8, TLE5, PRRT1, SNCB, WBP2, SLC25A23, FAIM2, ASPNAT, CEND1, FXYD1, HCN2, FBXL16, CPLX1, SYN1, ITPK1, CLIP3, MT-ND1, DMTN, TNFSF12, PRKAR1B, SLC22A17, YPEL3, MTSS2, AGAP3, ABHD8,
SIRPA, GRINA, KLC2, TNK2, GRK2, NDRG2, CAMTA2, MAPRE3, TMEM59L, CBX7, KCNAB2, IQSEC3, PHYHIP, RUNDC3A, MAPK8IP2, HR, MT-ND4L, SCN1B, LYNX1, RAB3A, ABTB1, MGLL, PIP5K1C, TUBB4A, AJM1,
PACSIN1, ALDOC, PANX2, MT-ND2, MAP3K10, RHOB, SLC17A7, ATP1B2, LGI3, MT-ND3, KNDC1, KIFC2, VAMP2, TOM1L2, GNAO1, DNAJB2, MINK1, NAPA, EEF1A2, SCAMP5, MAPK8IP1, GPR162, PLEKHM2, FAM107A, ADORA1,
NR1D1, CAMK2B, PRRT2, KCNC3, CA11, GIT1, BRSK1, PTGDS, PSD, SHISA4, NCDN, MAPK3, NRGN, NFIX, ZNF358, BTBD2, GOLGA7B, JPH3, FBXO44, TOLLIP, ARHGDIG, ADAP1, STX1B, PRKCG, RP5-1187M17.10,
RHBDL1, SH3GLB2, IQSEC2, IGSF8, SEPTIN5, ASPHD1, SLC8A2, FBXO2, CPLX2, DGKZ, THRA, SPRYD3, SPOCK2, SNPH, GABRD, PDZD4, SYNGR1, GNG7, GAS2L1, GDI1, DLG4, NBL1, RNF208, UNC5A, ITM2C,
AC255361.1, PPP1R12C, USF2, ATN1, MAP1LC3A, KCNJ9, ATP6V0E2, ST6GALNAC6, ARHGEF4, ATP6V1G2, MAPK8IP3, HAPLN4, RBFOX3, RGS11, NRXN2, GRIN2C, PPP2R5B, CDH22, ARHGEF25, STMN3, JPH4, HRH3, ZER1, GSK3A, PALM,
PPP1R9B, CARMIL2, RPH3A, SCRT1, APBB1, DIRAS1, PIANP, THY1, AIFM3, CALY, BEGAIN, CNTNAP1, OGDHL, CRTC1, NEURL1, PLEKHB1, STXBP1, TPPP, DNM1, NDRG4, HID1, VWA5B2, PDXP, GALNT9, KLHDC3,
SLC12A5, ARHGAP23, NPDC1, IQSEC1, NSMF, CDK18, STAC2, ADGRL1, ZBTB4, TMEM151A, PNMA8B, CTSF, ADAM11, ITPKB, PSD2, TEF, SLC6A17, DPP7, ARF3, CEP170B, APLP1, LMTK1, SLC6A1, ZBTB47, CLSTN1,
TMEM151B, SV2A, ATP1A1, LMTK3, SCAF1, ATP1A3, S100A1, TUBA4A, FBXO41, CASKIN1, MEF2D, FOXO4, PRKACA, TMCC2, SLC6A7, TSC22D4, CAMKK2, PDE4A, REEP2, CD81, MYH14, CST3, ABCA2, PPP1R1B, SYNPO,
SRCIN1, CDIP1, NDRG1, HSPB8, GABBR1, PRKCZ, RASD2, NHERF2, SLC25A22, GPRC5B, KCNJ10, NFIC, CLEC2L, CDK5R2, TP53INP2, AGT, ENO2, SNTA1, TNS2, KCNH3, KCNJ4, PTPA, RASD1, B4GAT1, BCL2L2,
ADGRB2, CAMK2N2, CABP1, CKMT1B, ITM2B, APOE, PTK2B, LGI4, PCSK1N, CLIP2, UBALD1, ENHO, LRRC4B, HPCA, DAB2IP, NRSN2, SEZ6L2, MLLT6, PDIA2, NCS1, GRIN1, CAMKK1, ROGDI, PNPLA6, RHBDD2,
GDF1, FAM163B, CLSTN3, SULT4A1, MLF2, SYT7, SCN2B, CRYAB, RAP1GAP, CERS1, RAPGEFL1, CACNG7, ATP6V0C, SYP, SEMA3G, MT-ND4, KCTD2, KIF1A, NOXA1, SEMA6B, CAMK2G, NPTX1, AHCYL1, BIN1, AGAP2

Transcription factor: ZNF385A (zinc finger protein 385A)
